Fructose Intolerance, Hereditary
Mus musculus, SMPDB, Enrichment Map gene sets

Identifier: SMP0120876
Note: members projected from human orthologs

Genes (13):
- Pfkl (phosphofructokinase, liver, B-type)
- Fbp1 (fructose bisphosphatase 1)
- Akr1b1 (aldo-keto reductase family 1 member B)
- Mpi (mannose phosphate isomerase)
- Pfkfb1 (6-phosphofructo-2-kinase/fructose-2,6-biphosphatase 1)
- Sord (sorbitol dehydrogenase)
- Gmds (GDP-mannose 4, 6-dehydratase)
- Khk (ketohexokinase)
- Gmppa (GDP-mannose pyrophosphorylase A)
- Tpi1 (triosephosphate isomerase 1)
- Pmm1 (phosphomannomutase 1)
- Uxs1 (UDP-glucuronate decarboxylase 1)
- Aldoa (aldolase A, fructose-bisphosphate)
